# dUMP catabolic process

Organism: Homo sapiens
Source: Gene Ontology annotations
Aspect: biological process
Evidence codes: IDA direct assay; IEA electronic annotation

The chemical reactions and pathways resulting in the breakdown of dUMP, deoxyuridine (5'-)monophosphate.

Genes annotated directly (3):
- UPP2 (uridine phosphorylase 2): involved in, IDA PMID:12849978
- NT5M (5',3'-nucleotidase, mitochondrial): involved in, IDA PMID:16004879
- NT5C3A (5'-nucleotidase, cytosolic IIIA): involved in, IDA PMID:11795870

Genes annotated directly: involved in, IEA (5):
UPP1, UPB1, NT5C, DPYD, DPYS

Identifier: GO:0046079
Synonyms: dUMP breakdown; dUMP catabolism; dUMP degradation
Parent terms: is a pyrimidine deoxyribonucleoside monophosphate catabolic process; is a pyrimidine deoxyribonucleotide catabolic process; is a dUMP metabolic process
